# colitis, ulcerative

Organism: Homo sapiens
Source: Harmonizome dataset GAD Gene-Disease Associations
Set type: disease
Association: gene-disease associations curated from genetic association studies
Measurement: genetic association by data aggregation from genome-wide association and other genetic association studies

Genes (59):
ADAD1 AGER APEH APOE BSN BTNL2 CARD9 CCHCR1 CCNY CIITA CLIC1 CTLA4 CXCL8 DAP FCGR2A GNA12 GPSM3 GSDMB HLA-DRB1 IL10 IL17A IL17F IL17REL IL23R IL26
IL7R INAVA LAMB1 LSP1 MICB MIF MLH1 MST1 MTHFR MTR MTRR NAT1 NFE2L2 NKX2-3 NOD1 NOTCH4 NQO1 NXPE1 OTUD3 PARK7 PBX2 PPARG PUS10 RNF186 RTEL1
SATB2 SOD2 TCN2 TGFB1 TNF TNFRSF6B TNFSF15 VDR ZFP90
